microRNA set: HTR2A
Species: Homo sapiens
Database: miEAA, miRTarBase mature

microRNAs (6):
- hsa-miR-203a-3p
- hsa-miR-4329
- hsa-miR-6761-5p
- hsa-miR-4303
- hsa-miR-580-3p
- hsa-miR-4251
